Organism: Homo sapiens
Source: Probes & Drugs

Targets (6):
- FFP: biochemical pActivity 4.15
- MAPT (microtubule associated protein tau): biochemical pActivity 4.88
- FTL (ferritin light chain): biochemical pActivity 4.5
- KMT2A (lysine methyltransferase 2A): biochemical pActivity 4.45
- MEN1 (menin 1): biochemical pActivity 4.9
- ALDH1A1 (aldehyde dehydrogenase 1 family member A1): biochemical pActivity 5.45

Compound: PD232932
